FAM120AOS (Homo sapiens): relations recorded in curated interaction databases

FAM120AOS interacts with ACTA2 (BioGRID) [PMID 33961781]; AHNAK2 (BioGRID) [PMID 33961781]; APEX1 (BioGRID) [PMID 28986522]; DCAF1 (BioGRID) [PMID 33961781]; ELAVL1 (BioGRID) [PMID 19322201]; HERC1 (BioGRID) [PMID 33961781]; MDFI (IntAct/BioGRID) [PMID 32296183]; MICAL1 (BioGRID) [PMID 33961781]; PASK (BioGRID) [PMID 33961781]; POTEKP (BioGRID) [PMID 33961781]; PPP4R3A (BioGRID) [PMID 33961781]; PPP4R3B (BioGRID) [PMID 33961781]; PSMG3 (BioGRID) [PMID 33961781]; PSMG4 (BioGRID) [PMID 33961781]; TIMM10 (BioGRID) [PMID 33961781]; TIMM10B (BioGRID) [PMID 33961781]; TRIM25 (BioGRID) [PMID 29117863]; TRPC4AP (BioGRID) [PMID 33961781].